# biosynthetic process

Organism: Candida parapsilosis CDC317
Source: Gene Ontology annotations
Aspect: biological process
Further genes annotated only to more specific terms: 788
Evidence codes: IEA electronic annotation

A cellular process consisting of the biochemical pathways by which a living organism synthesizes chemical substances. This typically represents the energy-requiring part of metabolism in which simpler substances are transformed into more complex ones.

Genes annotated directly: acts upstream of or within, IEA (35):
- AAT1 (aspartate transaminase)
- AAT21 (aspartate transaminase)
- AAT22 (Aat22p)
- ABZ1 (4-amino-4-deoxychorismate synthase)
- ADE8 (phosphoribosylglycinamide formyltransferase)
- ALT1 (alanine transaminase)
- ARO3 (3-deoxy-7-phosphoheptulonate synthase)
- ARO4 (3-deoxy-7-phosphoheptulonate synthase)
- ARO8 (bifunctional 2-aminoadipate transaminase/aromatic-amino-acid:2-oxoglutarate transaminase)
- ARO9 (aromatic-amino-acid:2-oxoglutarate transaminase)
- CPAR2_202640 (nicotinamide-nucleotide adenylyltransferase)
- CPAR2_203640 (uncharacterized protein)
- CPAR2_205530 (serine C-palmitoyltransferase)
- CPAR2_210710 (kynurenine--oxoglutarate transaminase)
- CPAR2_212740 (tetrahydrofolate synthase)
- CPAR2_300450 (dihydrofolate synthase)
- CPAR2_407440 (putative pantetheine-phosphate adenylyltransferase)
- CPAR2_502920 (uncharacterized protein)
- CPAR2_603290 (2-aminoadipate transaminase)
- CPAR2_701670 (uncharacterized protein)
- CPAR2_703770 (uncharacterized protein)
- CPAR2_800370 (nicotinamide-nucleotide adenylyltransferase)
- ERG9 (bifunctional farnesyl-diphosphate farnesyltransferase/squalene synthase)
- FMT1 (methionyl-tRNA formyltransferase)
- GCD1 (translation initiation factor eIF2B subunit gamma)
- GCD6 (translation initiation factor eIF2B catalytic subunit epsilon)
- HEM1 (5-aminolevulinate synthase)
- HIS5 (histidinol-phosphate transaminase)
- LCB2 (serine C-palmitoyltransferase)
- MET2 (homoserine O-acetyltransferase)
- MUQ1 (ethanolamine-phosphate cytidylyltransferase)
- PAN6 (pantoate--beta-alanine ligase)
- PCT1 (choline-phosphate cytidylyltransferase)
- SRB1 (mannose-1-phosphate guanylyltransferase)
- TRP2 (anthranilate synthase)

Identifier: GO:0009058
Synonyms: anabolism; biosynthesis; synthesis
Parent terms: is a metabolic process
Child terms with annotated genes: lipid biosynthetic process (52); amino acid biosynthetic process (30); macromolecule biosynthetic process (634); nucleoside triphosphate biosynthetic process (6); deoxyribonucleoside diphosphate biosynthetic process (2); amine biosynthetic process (1); carbohydrate biosynthetic process (13); tetrapyrrole biosynthetic process (8); nucleobase-containing compound biosynthetic process (287); modified amino acid biosynthetic process (10); hormone biosynthetic process (1); pteridine-containing compound biosynthetic process (7); flavin-containing compound biosynthetic process (1); metabolic compound salvage (6); sulfur compound biosynthetic process (15); small molecule biosynthetic process (73); nucleobase biosynthetic process (7); aldehyde biosynthetic process (5); phytochelatin biosynthetic process (1); purine-containing compound biosynthetic process (27); pyridine-containing compound biosynthetic process (10); pyrimidine-containing compound biosynthetic process (12); organophosphate biosynthetic process (62); carbohydrate derivative biosynthetic process (66)
